Organism: Homo sapiens
Source: Harmonizome dataset Sanger Dependency Map Cancer Cell Line Proteomics
Set type: cell line
Association: gene-cell line associations by differential expression of genes across cell lines
Measurement: protein expression by mass spectrometry

Higher abundance (98):
- CDON (cell adhesion associated, oncogene regulated)
- TOMM40 (translocase of outer mitochondrial membrane 40)
- GNL2 (G protein nucleolar 2)
- RTN4 (reticulon 4)
- GOSR2 (golgi SNAP receptor complex member 2)
- NFS1 (NFS1 cysteine desulfurase)
- KIF20A (kinesin family member 20A)
- UBE2S (ubiquitin conjugating enzyme E2 S)
- KMT2D (lysine methyltransferase 2D)
- TOMM6 (translocase of outer mitochondrial membrane 6)
- NOP2 (NOP2 nucleolar protein)
- GCLM (glutamate-cysteine ligase modifier subunit)
- NFIC (nuclear factor I C)
- PABPC4 (poly(A) binding protein cytoplasmic 4)
- SUPT6H (SPT6 homolog, histone chaperone and transcription elongation factor)
- LRRC59 (leucine rich repeat containing 59)
- IMP4 (IMP U3 small nucleolar ribonucleoprotein 4)
- TOMM22 (translocase of outer mitochondrial membrane 22)
- EIF6 (eukaryotic translation initiation factor 6)
- KYNU (kynureninase)
- NUCLEOLIN (nucleolin multifunctional protein)
- NUP153 (nucleoporin 153)
- SUPT5H (SPT5 homolog, DSIF elongation factor subunit)
- TXNRD1 (thioredoxin reductase 1)
- NIFK (nucleolar protein interacting with the FHA domain of MKI67)
- PRPF6 (pre-mRNA processing factor 6)
- TPR (translocated promoter region, nuclear basket protein)
- SLC3A2 (solute carrier family 3 member 2)
- DDX5 (DEAD-box helicase 5)
- RPL23A (ribosomal protein L23a)
- ZNF593 (zinc finger protein 593)
- TOMM20 (translocase of outer mitochondrial membrane 20)
- NONO (non-POU domain containing octamer binding)
- TACC1 (transforming acidic coiled-coil containing protein 1)
- MTHFD2 (methylenetetrahydrofolate dehydrogenase (NADP+ dependent) 2, methenyltetrahydrofolate cyclohydrolase)
- RCC1 (regulator of chromosome condensation 1)
- EXOSC10 (exosome component 10)
- SPRYD7 (SPRY domain containing 7)
- MPHOSPH10 (M-phase phosphoprotein 10)
- SQSTM1 (sequestosome 1)
- DNTTIP2 (deoxynucleotidyltransferase terminal interacting protein 2)
- RNF103 (ring finger protein 103)
- RBM42 (RNA binding motif protein 42)
- TRIP11 (thyroid hormone receptor interactor 11)
- CDK18 (cyclin dependent kinase 18)
- TOMM5 (translocase of outer mitochondrial membrane 5)
- ATAD3B (ATPase family AAA domain containing 3B)
- SPAG5 (sperm associated antigen 5)
- SSR1 (signal sequence receptor subunit 1)
- SLC19A1 (solute carrier family 19 member 1)
- TIMM50 (translocase of inner mitochondrial membrane 50)
- BAG2 (BAG cochaperone 2)
- EMID1 (EMI domain containing 1)
- OTUD4 (OTU deubiquitinase 4)
- MYBBP1A (MYB binding protein 1a)
- AHSG (alpha 2-HS glycoprotein)
- PIGBOS1 (PIGB opposite strand 1)
- SRXN1 (sulfiredoxin 1)
- PPIF (peptidylprolyl isomerase F)
- SLC39A10 (solute carrier family 39 member 10)
- HM13 (histocompatibility minor 13)
- HNRNPUL1 (heterogeneous nuclear ribonucleoprotein U like 1)
- KANSL3 (KAT8 regulatory NSL complex subunit 3)
- POLDIP2 (DNA polymerase delta interacting protein 2)
- ZGPAT (zinc finger CCCH-type and G-patch domain containing)
- GTF2H5 (general transcription factor IIH subunit 5)
- ELAC2 (elaC ribonuclease Z 2)
- ANLN (anillin, actin binding protein)
- POLR1E (RNA polymerase I subunit E)
- DNAJB6 (DnaJ heat shock protein family (Hsp40) member B6)
- NRAS (NRAS proto-oncogene, GTPase)
- SNORA49 (small nucleolar RNA, H/ACA box 49)
- TGFB1 (transforming growth factor beta 1)
- NAMPT (nicotinamide phosphoribosyltransferase)
- TOR3A (torsin family 3 member A)
- USE1 (unconventional SNARE in the ER 1)
- RPL17 (ribosomal protein L17)
- RPS19P3 (ribosomal protein S19 pseudogene 3)
- IGSF3 (immunoglobulin superfamily member 3)
- SKIC3 (SKI3 subunit of superkiller complex)
- SLC1A5 (solute carrier family 1 member 5)
- TPX2 (TPX2 microtubule nucleation factor)
- SFPQ (splicing factor proline and glutamine rich)
- RAB34 (RAB34, member RAS oncogene family)
- SLC30A1 (solute carrier family 30 member 1)
- RPL7L1 (ribosomal protein L7 like 1)
- BEX4 (brain expressed X-linked 4)
- FBL (fibrillarin rRNA 2'-O-methyltransferase)
- OPA3 (outer mitochondrial membrane lipid metabolism regulator OPA3)
- CLPTM1 (CLPTM1 regulator of GABA type A receptor forward trafficking)
- RAB13 (RAB13, member RAS oncogene family)
- IFT20 (intraflagellar transport 20)
- MDC1 (mediator of DNA damage checkpoint 1)
- ASPH (aspartate beta-hydroxylase)
- RBMS1 (RNA binding motif single stranded interacting protein 1)
- RRP1B (ribosomal RNA processing 1B)
- AMACR (alpha-methylacyl-CoA racemase)
- CPNE1 (copine 1)

Lower abundance (98):
NUP210, NELFCD, PTPN13, OARD1, CNNM3, ZBTB7B, ZBTB21, HMGN3, NUB1, MMAB, EFCAB5, FAM174A, TSPAN6, WRN, COA1, ANK2, TEX264, ERAP1, MICAL1, ABLIM1, ITGB4, MGST3, RAB1C, RGS14, DHRS13,
PDS5B, ALPK3, SPG7, COA4, DNASE2, XIAP, ANAPC1, FERMT3, IL13RA1, CUL4B, DTX4, NEDD1, COL14A1, OAS3, SESTD1, APPL1, MRI1, FOXA1, SNX4, STIM1, PCSK6, MON2, INTS4, SATB2, ELAVL4,
GPR35, CHMP4A, GLDC, OXR1, USP3, CPM, TRPM4, PER1, DHCR24, PGPEP1, SNX24, TBCD, ALG2, GGACT, ARIH2, ABAT, COX6A1, COPG2, ITM2C, CDH6, AP3M1, SUSD6, ATP6V1D, RPS6KA1, ISOC2,
MPPE1, STK3, TSPYL5, FBXL20, GAA, STK32C, RNGTT, NNT, CCDC85C, RAPH1, SELENBP1, TJP2, LAMC2, AGO1, OAS1, SIRT5, VPS29, FN3KRP, UBN2, PRPSAP1, MYO6, GTPBP6, DPY19L1

Gene list: NCI-H647
cell line derived from Non-Small Cell Lung Carcinoma Metastasis (Cell Model Passports, SIDM01125)
Link: https://cellmodelpassports.sanger.ac.uk/passports/SIDM01125
